Organism: Homo sapiens
Source: Gene Ontology annotations
Aspect: biological process
Evidence codes: IBA biological aspect of ancestor; IEA electronic annotation; IMP mutant phenotype; ISS sequence or structural similarity; NAS non-traceable author statement

Genes annotated directly (6):
- RPE (ribulose-5-phosphate-3-epimerase): involved in, IBA
- RPEL1 (ribulose-5-phosphate-3-epimerase like 1): involved in, IBA
- RPIA (ribose 5-phosphate isomerase A): involved in, IEA; IBA
- SHPK (sedoheptulokinase): involved in, ISS; IBA; IEA
- TALDO1 (transaldolase 1): involved in, IMP PMID:18498245; IBA; IEA
- TKT (transketolase): involved in, NAS PMID:9357955; IBA; IEA

GO term: pentose-phosphate shunt, non-oxidative branch
The branch of the pentose-phosphate shunt which does not involve oxidation reactions. It comprises a series of sugar phosphate interconversions, starting with ribulose 5-P and producing fructose 6-P and glyceraldehyde 3-P.
Identifier: GO:0009052
Synonyms: pentose phosphate pathway, non-oxidative branch; pentose phosphate shunt, non-oxidative branch; pentose-phosphate pathway, non-oxidative branch
Parent terms: is a generation of precursor metabolites and energy; is a glyceraldehyde-3-phosphate metabolic process; part of pentose-phosphate shunt
